Thrombocytopenia 3
Rattus norvegicus, Rat Genome Database disease ontology annotations

Identifier: DOID:9002574
Synonyms: THC3; Thrombocytopenia, Autosomal Recessive, 3
Parent terms: is a thrombocytopenia
Evidence codes: ISO sequence orthology

Genes annotated directly (1):
- Fyb1 (FYN binding protein 1): ISO from CTD; ISO from OMIM; ISO from ClinVar PMID:25741868
